Gene set: angular gyrus, left, inferior bank of gyrus
Species: Homo sapiens
Database: Harmonizome dataset Allen Brain Atlas Adult Human Brain Tissue Gene Expression Profiles
Set type: tissue
Association: gene-tissue associations by differential expression of gene across tissues
Measurement: gene expression by microarray

High expression (33):
- SLC35E2B (solute carrier family 35 member E2B)
- TRAM2 (translocation associated membrane protein 2)
- TEX29 (testis expressed 29)
- DUXAP10 (double homeobox A pseudogene 10)
- MFN2 (mitofusin 2)
- MFGE8 (milk fat globule EGF and factor V/VIII domain containing)
- RAP2A (RAP2A, member of RAS oncogene family)
- ADAM32 (ADAM metallopeptidase domain 32)
- XKR9 (XK related 9)
- GOT1L1 (glutamic-oxaloacetic transaminase 1 like 1)
- TNFSF13B (TNF superfamily member 13b)
- SEC16B (SEC16 homolog B, endoplasmic reticulum export factor)
- TDO2 (tryptophan 2,3-dioxygenase)
- UBE2D4 (ubiquitin conjugating enzyme E2 D4)
- NF2 (NF2, moesin-ezrin-radixin like (MERLIN) tumor suppressor)
- ZSCAN5B (zinc finger and SCAN domain containing 5B)
- PYDC2 (pyrin domain containing 2)
- IQCE (IQ motif containing E)
- RASD1 (ras related dexamethasone induced 1)
- VGLL4 (vestigial like family member 4)
- RALBP1 (ralA binding protein 1)
- MCF2L2 (MCF.2 cell line derived transforming sequence-like 2)
- NOM1 (nucleolar protein with MIF4G domain 1)
- EIF4E1B (eukaryotic translation initiation factor 4E family member 1B)
- LOC90784
- RAI1 (retinoic acid induced 1)
- EIF4ENIF1 (eukaryotic translation initiation factor 4E nuclear import factor 1)
- S100A8 (S100 calcium binding protein A8)
- KANSL1-AS1 (KANSL1 antisense RNA 1)
- VPS13D (vacuolar protein sorting 13 homolog D)
- SLC25A26 (solute carrier family 25 member 26)
- LOC100133150 (uncharacterized LOC100133150)
- FBXO33 (F-box protein 33)

Low expression (177):
PLAC4, PRKACG, SLC30A2, LOC100132062, CELA2A, SLC5A5, CHODL, OGN, TCF23, TRAM1L1, IL12RB1, AGXT, LYZL6, CLDN14, KCTD7, ADGRD2, OR3A3, CD2, FBXO24, MBD3L3, KRTAP19-7, KRTAP22-1, DNAAF8, ZNF296, GPR31,
MYEOV, MNX1, OR10P1, LMNTD2, ZNF581, UGT1A9, KRTAP2-3, FUT7, NR5A2, RFPL4A, CTRC, DEFB124, ZNF683, HAP1, GJA8, CEACAM16, OR5C1, SYCP1, PI3, OLFML1, PAQR7, LOC100129434, RXFP3, FCRL2, OR52B6,
C11orf21, MTNR1A, MUC4, C1GALT1C1, SCNN1B, GAPDHS, PKP1, PROKR1, VHRT, SLC28A1, CDX1, TMEM102, WFDC5, DBX1, PRPH, PRSS53, APOA4, CSHL1, MYO1A, LOC100294391, PRSS42P, KLK2, LINC00334, ACTL9, MRGPRX4,
DHH, DAND5, FOXE1, KRTAP20-2, GAB4, PRR23A, CGAS, BIN3-IT1, F2RL3, GLYCTK, RAB33B, MED14, PRDM13, PMFBP1, FAM3D, COMP, LOC100131582, SSTR4, PERM1, PAX7, NPC1L1, SLCO6A1, OPN1LW, ADAMTSL5, JPH2,
C20orf144, HTR1B, SIGMAR1, COX6A2, LY6G5C, OR4D6, MMP7, TSGA13, LINC00671, XKR8, EPHX3, CXCR1, MFSD2B, FOXE3, CDK3, HMX2, ATP1A1-AS1, ZNF814, KCNMB1, DNAAF3, SEMG1, XRCC3, HCP5, NOTUM, KCNG4,
TRHR, MUC6, RTP2, NLRP4, THOC6, SLC4A1, HHLA2, GUCA2A, TYMP, SYCN, STX18, ZNHIT2, SLC17A9, TBATA, COL6A6, PTH2, OR1E2, CYP2D7, LOC439933, INS, OR6Q1, SLC16A8, PRR35, OR5F1, PTGER1,
CIMIP7, KRTAP4-5, LGALS14, LOC338667, SNAI1, CBLC, OR7C2, TMCO2, KRT39, SUN5, PLEKHG4B, MTMR8, ICAM4, KRTAP10-6, FSCB, MOS, PRRX1, SBK2, HOXC11, CRB3, FMC1, CACNG5, H2BC10, COA4, TRIP13,
RNASE13, SIGLEC15
